mitochondrial complex IV deficiency nuclear type 17
Homo sapiens, Alliance of Genome Resources disease annotations

A COX deficiency, benign infantile mitochondrial myopathy that has material basis in homozygous or compound heterozygous mutation in the COA8 gene on chromosome 14q32.33.

Identifier: DOID:0070502
Synonyms: COA8-RELATED CONDITION; MC4DN17
Parent terms: is a autosomal recessive disease; is a COX deficiency, benign infantile mitochondrial myopathy
Evidence codes: IAGP association of genotype and phenotype; IEA electronic annotation

Associated genes (1):
- COA8 (cytochrome c oxidase assembly factor 8): implicated via orthology, IEA based on Coa8 (Dme) | implicated, IAGP
